Mon1-Ccz1 complex
Saccharomyces cerevisiae S288C, Gene Ontology annotations

A protein complex that functions as a guanine nucleotide exchange factor (GEF) and converts Rab-GDP to Rab-GTP. In S. cerevisiae, this complex consists of at least Mon1 and Ccz1, and serves as a GEF for the Rab Ypt7p.

Identifier: GO:0035658
Parent terms: is a guanyl-nucleotide exchange factor complex; part of late endosome
Aspect: cellular component
Evidence codes: IBA biological aspect of ancestor; IDA direct assay; IEA electronic annotation; IPI physical interaction

Genes annotated directly (2):
- MON1 (guanine nucleotide exchange factor MON1): part of, IPI PMID:12364329; IPI with CCZ1 PMID:20797862; IDA PMID:24413168; IPI with CCZ1 PMID:37463208; 1 more
- CCZ1 (Ccz1p): part of, IPI PMID:12364329; IPI with MON1 PMID:20797862; IDA PMID:24413168; IPI with MON1 PMID:37463208; 2 more
